PLK3
Homo sapiens, miEAA, NPInter mature

microRNAs (20):
hsa-miR-612, hsa-miR-34a-3p, hsa-miR-513b-5p, hsa-miR-1292-5p, hsa-miR-4251, hsa-miR-3181, hsa-miR-580-3p, hsa-miR-933, hsa-miR-626, hsa-miR-423-3p, hsa-miR-1248, hsa-miR-1260b, hsa-miR-764, hsa-miR-1285-3p, hsa-miR-28-3p, hsa-miR-607, hsa-miR-3184-5p, hsa-miR-4252, hsa-miR-224-3p, hsa-miR-3173-3p
